Mental Disorders, Severe
Homo sapiens, DisGeNET, curated associations

UMLS: C4046029
Class: Mental or Behavioral Dysfunction

Associated genes (12):
- COMT (catechol-O-methyltransferase): score 0.30; CTD; 1 papers
- DDC (dopa decarboxylase): score 0.30; CTD; 1 papers
- IFNA2 (interferon alpha 2): score 0.30; CTD; 1 papers
- LMX1B (LIM homeobox transcription factor 1 beta): score 0.30; CTD; 1 papers
- MAOA (monoamine oxidase A): score 0.30; CTD; 1 papers
- NOS1 (nitric oxide synthase 1): score 0.30; CTD; 1 papers
- ABCB1 (ATP binding cassette subfamily B member 1): score 0.30; CTD; 1 papers
- POMC (proopiomelanocortin): score 0.30; CTD; 1 papers
- TRPC6 (transient receptor potential cation channel subfamily C member 6): score 0.30; CTD; 1 papers
- XK (X-linked Kx blood group antigen, Kell and VPS13A binding protein): score 0.30; CTD; 1 papers
- DGCR8 (DGCR8 microprocessor complex subunit): score 0.30; CTD; 1 papers
- DTNBP1 (dystrobrevin binding protein 1): score 0.30; CTD; 1 papers
